Disease: Pancreatic adenocarcinoma resectable
Species: Homo sapiens
Database: DisGeNET, all sources
UMLS: C0861748
Class: Neoplastic Process

Score below 0.1, mostly text-mined (8):
CEACAM5, CEACAM3, CEACAM7, MRC1, NRAS, PREP, PSG2, RRM2
